Phenotype: abnormal RNA-DNA hybrid ribonuclease activity
Species: Schizosaccharomyces pombe
Database: PomBase single-locus phenotype annotations
Description: A molecular function phenotype in which the observed rate or other catalytic property of a RNA-DNA hybrid ribonuclease activity is abnormal.
Identifier: FYPO:0007681
Parent terms: is a abnormal catalytic activity

Genes whose perturbation gives this phenotype (1):
- rnh201 (ribonuclease H2 complex subunit Rnh201): rnh201-RED (amino_acid_mutation, Not assayed or wild type, cell growth assay) PMID:33568651
